Compounds and their targets, DGIdb
Organism: Homo sapiens

AZ3971: BACE1 (inhibitor; GuideToPharmacology)
LY2811376: BACE1 (inhibitor; GuideToPharmacology)
COMPOUND 11D  [PMID: 23981898]: BACE1 (inhibitor; GuideToPharmacology)
EXAMPLE 2 [WO2013004676]: BACE1 (inhibitor; GuideToPharmacology); BACE2 (inhibitor; GuideToPharmacology)
AM-6494: BACE1 (inhibitor; GuideToPharmacology); BACE2 (inhibitor; GuideToPharmacology)
UMIBECESTAT: BACE1 (inhibitor; GuideToPharmacology); BACE2 (inhibitor; GuideToPharmacology)
COMPOUND 3L [PMID: 30637955]: BACE1 (inhibitor; GuideToPharmacology); BACE2 (inhibitor; GuideToPharmacology)
COMPOUND J [PMID: 21907142]: BACE1 (inhibitor; GuideToPharmacology); BACE2 (inhibitor; GuideToPharmacology)
NB-360: BACE1 (inhibitor; GuideToPharmacology); BACE2 (inhibitor; GuideToPharmacology)
TAK-070: BACE1 (inhibitor; GuideToPharmacology, TTD)
OXAZINE 89: BACE1 (inhibitor; GuideToPharmacology, TTD)
AZ-4217: BACE1 (inhibitor; GuideToPharmacology, TTD)
LY3202626: BACE1 (inhibitor; GuideToPharmacology, TTD)
LY2886721: BACE1 (inhibitor; GuideToPharmacology, TTD)
RO5508887: BACE1 (inhibitor; GuideToPharmacology, TTD); BACE2 (inhibitor; GuideToPharmacology)
example 98 (WO2011020806): BACE2 (TTD)
POSIPHEN: BACE2 (TdgClinicalTrial); APP (TdgClinicalTrial); BACE1 (TdgClinicalTrial)
COMPOUND 3 [PMID: 27347366]: BACE2 (inhibitor; GuideToPharmacology)
EXAMPLE 41 [WO2012028563]: BACE2 (inhibitor; GuideToPharmacology)
EXAMPLE 98 [WO2011020806]: BACE2 (inhibitor; GuideToPharmacology)
EXAMPLE 20 [WO2010128058]: BACE2 (inhibitor; GuideToPharmacology)
EXAMPLE 92 [WO2012095521]: BACE2 (inhibitor; GuideToPharmacology)
HYDROXYETHYLAMINE TRANSITION-STATE INHIBITOR 1: BACE2 (inhibitor; GuideToPharmacology)
JNJ-67569762: BACE2 (inhibitor; GuideToPharmacology); BACE1 (inhibitor; GuideToPharmacology)
COMPOUND 6 [PMID: 34553947]: BACE2 (inhibitor; GuideToPharmacology); BACE1 (inhibitor; GuideToPharmacology)
ANTI-CD19 CAR T CELLS AT101: BAD (TdgClinicalTrial); BCL2 (inhibitor; TALC, TdgClinicalTrial); ADAMTSL4-AS1 (TdgClinicalTrial)
TOPOISOMERASE-II-BETA INHIBITOR RACEMIC XK469: BAX (NCI)
GNF-PF-4542: BAZ2B (DTC)
TCMDC-125134: BAZ2B (DTC)
N-(2-PYRIDYLMETHYL)PHENYLAMINE: BAZ2B (DTC)
NALIDIXATE SODIUM: BAZ2B (DTC)
2-PYRIDYLKETONE THIOPHENECARBOXYL HYDRAZONE: BAZ2B (DTC)
REMACEMIDE HYDROCHLORIDE: BAZ2B (DTC)
PEFLOXACIN MESYLATE: BAZ2B (DTC)
DAZOXIBEN HYDROCHLORIDE: BAZ2B (DTC)
OSM-S-31: BAZ2B (DTC)
NAFTOPIDIL DIHYDROCHLORIDE: BAZ2B (DTC)
SJ000113211: BAZ2B (DTC)
GNF-PF-5381: BAZ2B (DTC)
2-PYRIDYLCARBOXALDEHYDE ISONICOTINOYLHYDRAZONE: BAZ2B (DTC)
